Organism: Mus musculus
Source: Gene Ontology annotations
Aspect: cellular component
Evidence codes: IBA biological aspect of ancestor; IDA direct assay

Genes annotated directly (3):
- Exd1 (exonuclease 3'-5' domain containing 1): part of, IDA PMID:26669262; IBA
- Piwil2 (piwi-like RNA-mediated gene silencing 2): part of, IDA PMID:26669262
- Tdrd12 (tudor domain containing 12): part of, IDA PMID:26669262; IBA

GO term: PET complex
A protein complex that is composed of at least EXD1, TDRD12 and some PIWI protein. The complex is required for MILI slicing-triggered biogenesis and loading of MIWI2 piRNAs.
Identifier: GO:1990923
Parent terms: is a protein-containing complex
